Organism: Sus scrofa
Source: Gene Ontology annotations
Aspect: cellular component
Evidence codes: IEA electronic annotation

Genes annotated directly (2):
- CCND3: part of, IEA
- CDK6: part of, IEA

GO term: cyclin D3-CDK6 complex
A protein complex consisting of cyclin D3 and cyclin-dependent kinase 6 (CDK6). Cyclins are characterized by periodicity in protein abundance throughout the cell cycle. Cyclin-dependent kinases represent a family of serine/threonine protein kinases that become active upon binding to a cyclin regulatory partner.
Identifier: GO:0097133
Parent terms: is a cyclin-dependent protein kinase holoenzyme complex
